# inositol 1,3,4,5 tetrakisphosphate binding

Organism: Canis lupus familiaris
Source: Gene Ontology annotations
Aspect: molecular function
Evidence codes: IEA electronic annotation

Binding to inositol 1,3,4,5 tetrakisphosphate.

Genes annotated directly (2):
- ADAP2 (ArfGAP with dual PH domains 2): enables, IEA
- ASTN2 (astrotactin 2): enables, IEA

Identifier: GO:0043533
Synonyms: InsP4 binding; IP4 binding
Parent terms: is a anion binding; is a alcohol binding
